negative regulation of cytokinesis
Homo sapiens, miEAA, miRPathDB GO Biological process mature

microRNAs (1):
hsa-miR-125b-5p
